Reactive systemic amyloidosis
Homo sapiens, DisGeNET, all sources

UMLS: C0221014
Class: Disease or Syndrome

Score 0.3 or more (1):
- SAA1 (serum amyloid A1)

Score 0.1 to 0.3 (1):
- MEFV (MEFV innate immunity regulator, pyrin)

Score below 0.1, mostly text-mined (39):
- SAA2 (serum amyloid A2)
- TTR (transthyretin)
- IL1B (interleukin 1 beta)
- CRP (C-reactive protein)
- TNFRSF1A (TNF receptor superfamily member 1A)
- IL1A (interleukin 1 alpha)
- APCS (amyloid P component, serum)
- IL6 (interleukin 6)
- TLR2 (toll like receptor 2)
- TNF (tumor necrosis factor)
- IGAN1 (IgA nephropathy)
- NLRP3 (NLR family pyrin domain containing 3)
- AGER (advanced glycosylation end-product specific receptor)
- APOA2 (apolipoprotein A2)
- B2M (beta-2-microglobulin)
- CD14 (CD14 molecule)
- GSN (gelsolin)
- HGF (hepatocyte growth factor)
- HLA-DRB1 (major histocompatibility complex, class II, DR beta 1)
- IAPP (islet amyloid polypeptide)
- IFNA2 (interferon alpha 2)
- IL1RN (interleukin 1 receptor antagonist)
- IL6R (interleukin 6 receptor)
- IL18 (interleukin 18)
- LEP (leptin)
- LTF (lactotransferrin)
- MAZ (MYC associated zinc finger protein)
- MBL2 (mannose binding lectin 2)
- MMP1 (matrix metallopeptidase 1)
- PLG (plasminogen)
- PYCR1 (pyrroline-5-carboxylate reductase 1)
- MOK (MOK protein kinase)
- SAA4 (serum amyloid A4, constitutive)
- TLR4 (toll like receptor 4)
- HERPUD1 (homocysteine inducible ER protein with ubiquitin like domain 1)
- TARDBP (TAR DNA binding protein)
- HEY2 (hes related family bHLH transcription factor with YRPW motif 2)
- CYCS (cytochrome c, somatic)
- LPAL2 (lipoprotein(a) like 2 (pseudogene))
